alpha-glucosidase activity
Arabidopsis thaliana, Gene Ontology annotations

Catalysis of the hydrolysis of terminal, non-reducing alpha-linked alpha-D-glucose residue with release of alpha-D-glucose.

Identifier: GO:0090599
Parent terms: is a glucosidase activity
Child terms with annotated genes: glucan 1,4-alpha-glucosidase activity (2); alpha-1,4-glucosidase activity (2); Glc3Man9GlcNAc2 oligosaccharide glucosidase activity (2); sucrose alpha-glucosidase activity (11); glucan 1,3-alpha-glucosidase activity (1)
Aspect: molecular function
Evidence codes: IBA biological aspect of ancestor; IEA electronic annotation

Genes annotated directly (3):
- AT1G24320 (Six-hairpin glycosidases superfamily protein): enables, IEA
- GCS1 (glucosidase 1): enables, IEA
- RSW3 (Glycosyl hydrolases family 31 protein): enables, IBA; IEA

Further genes annotated to more specific terms (13):
- HGL1 (heteroglycan glucosidase 1)
- cwINV4 (cell wall invertase 4)
- CINV1 (cytosolic invertase 1)
- INV-E (alkaline/neutral invertase)
- A/N-InvF (Plant neutral invertase family protein)
- A/N-InvA (Plant neutral invertase family protein)
- INVH (invertase H)
- AT5G11720 (Glycosyl hydrolases family 31 protein)
- CINV2 (cytosolic invertase 2)
- A/N-InvC (Plant neutral invertase family protein)
- A/N-InvD (Plant neutral invertase family protein)
- A/N-InvB (Plant neutral invertase family protein)
- CWINV2 (cell wall invertase 2)
